Gene list: Uterine Natural Killer cell - Uterus
Species: Homo sapiens
Database: Enrichr library HuBMAP ASCTplusB augmented 2022
Set type: marker genes of a cell type
Resource: https://hubmapconsortium.github.io/ccf-asct-reporter/

Genes (104):
ABCA8, ACSF2, AMPD3, ANGPTL1, ANXA6, APBB3, BOC, BORCS7, CAB39L, CACTIN, CARD10, CARD8, CATSPER2, CAVIN1, CCL5, CD69, CDKN1B, CKB, CLSTN2, CPE, CSNK1G2, CTDP1, DIXDC1, DPYSL3, DUSP8,
EMCN, ERCC1, EXT2, F8, FBXW5, FLYWCH1, FRY, GAB1, GLIPR1, GOLGA8A, HBP1, HIP1R, HMGB1, HMGB2, HNRNPC, HSPA1A, IFIT1, IRAG1, KDR, KEAP1, KLF8, LAMA4, LAMB2, LAT, LAT2,
LEPR, LIPA, LURAP1L, MAPK10, MBOAT7, METRNL, MOB2, MORN3, MSRB3, MYLK, NATD1, NCAM1, NCKIPSD, NOD1, NPTN, NSMCE4A, NT5DC3, OGDH, PABPC5, PCDHB1, PCMTD2, PHF5A, PIK3CD, PIM3, PLPP1,
POGLUT3, PPP2R2D, PRLR, PTCHD1, RDH13, RFX2, RNF125, RP11-345P4.6, RSPO3, S1PR1, SBNO2, SCARA3, SCO1, SETMAR, SLC2A4, SMOC2, SNRK, SPOUT1, TAF12, TLN1, TRIM4, TRIM73, UBA7, UBL4A, VPS11,
WDR1, ZFAND2B, ZNF25, ZNF785
